Compound: LOMITAPIDE
Species: Homo sapiens
Database: Probes & Drugs

Targets (16):
- PTGS1 (prostaglandin-endoperoxide synthase 1): biochemical pActivity 4.63
- ADORA3 (adenosine A3 receptor): biochemical pActivity 5.36
- MTTP (microsomal triglyceride transfer protein): inhibitor, antagonist; biochemical pActivity 8.1; cellular pActivity 9.1
- MTR (5-methyltetrahydrofolate-homocysteine methyltransferase): biochemical pActivity 9.3
- OPRM1 (opioid receptor mu 1): biochemical pActivity 5.4
- DRD3 (dopamine receptor D3): biochemical pActivity 5.75
- CHRM2 (cholinergic receptor muscarinic 2): biochemical pActivity 4.65
- KCNH2 (potassium voltage-gated channel subfamily H member 2): biochemical pActivity 6.07
- SLC6A3 (solute carrier family 6 member 3): biochemical pActivity 6.62
- SLC6A2 (solute carrier family 6 member 2): biochemical pActivity 5.66
- TBXA2R (thromboxane A2 receptor): cellular pActivity 5.07
- CHRM1 (cholinergic receptor muscarinic 1): cellular pActivity 5.41
- DRD1 (dopamine receptor D1): biochemical pActivity 5.83
- P4HB (prolyl 4-hydroxylase subunit beta): inhibitor; drug target
- ADRA1A (adrenoceptor alpha 1A): cellular pActivity 5.62
- ADRA2A (adrenoceptor alpha 2A): biochemical pActivity 4.88
